Organism: Homo sapiens
Source: Harmonizome dataset CTD Gene-Chemical Interactions
Set type: chemical
Association: gene-chemical associations by manual literature curation
Measurement: association by literature curation

Genes (9):
G6PD, UGT1A1, AR, SLC22A2, CYP17A1, UGT1A4, HSD17B12, UGT2B17, UGT2B7

Set: Androsterone
An androstanoid that is 5alpha-androstane having a hydroxy substituent at the 3alpha-position and an oxo group at the 17-position. It is a metabolite of dehydroepiandrosterone . (Chemical Entities of Biological Interest Ontology, CHEBI_16032)
Link: http://ctdbase.org/detail.go?type=chem&acc=D000738
